GO term: CERF complex
Species: Xenopus laevis
Database: Gene Ontology annotations
Description: An ISWI complex that contains an ATPase subunit of the ISWI family (specifically SNF2L in mammals, which contain two ISWI homologs) and a CECR2 homolog. In mammals, CERF is involved in regulation of transcription from RNA polymerase II promoters.
Identifier: GO:0090537
Parent terms: is a ISWI-type complex
Aspect: cellular component
Evidence codes: IEA electronic annotation

Genes annotated directly (1):
- cecr2.S (CECR2, histone acetyl-lysine reader S homeolog): part of, IEA
